# symbiont-mediated suppression of host immune response

Organism: Candida tropicalis MYA-3404
Source: Gene Ontology annotations
Aspect: biological process
Evidence codes: IEA electronic annotation

A process in which a symbiont interferes with, inhibits or disrupts the normal execution of an immune response of the host organism. The immune response is any immune system process that functions in the calibrated response of an organism to a potential internal or invasive threat. The host is defined as the larger of the organisms involved in a symbiotic interaction.

Genes annotated directly (1):
- SIR2 (Sir2p): acts upstream of or within, IEA

Further genes annotated to more specific terms (2):
CTRG_02903, PRA1

Identifier: GO:0052562
Synonyms: down regulation by symbiont of host immune response; down-regulation by symbiont of host immune response; downregulation by symbiont of host immune response; negative regulation by symbiont of host immune response; suppression by symbiont of host immune response
Parent terms: is a symbiont-mediated perturbation of host immune response
Child terms with annotated genes: symbiont-mediated suppression of host adaptive immune response (1); symbiont-mediated suppression of host innate immune response (1)
